Organism: Danio rerio
Source: Alliance of Genome Resources disease annotations
Evidence codes: IEA electronic annotation

Associated genes (2):
- dhrs3a (dehydrogenase/reductase 3a): implicated via orthology, IEA based on DHRS3 (Hsa)
- dhrs3b (dehydrogenase/reductase 3b): implicated via orthology, IEA based on DHRS3 (Hsa)

Disease: craniosynostosis-scoliosis syndrome
A vitamin metabolic disorder characterized by coronal craniosynostosis and thoracolumbar scoliosis, in association with facial dysmorphisms including midface hypoplasia and hypertelorism, and congenital heart disease, mostly atrial septal defect that has material basis in homozygous mutation in the DHRS3 gene on chromosome 1p36, resulting in pathological excess of plasma retinoic acid.
Identifier: DOID:0070691
Synonyms: CRSS
Parent terms: is a vitamin metabolic disorder; is a autosomal recessive disease; is a scoliosis; is a craniosynostosis
